# yellow club

Organism: Drosophila melanogaster
Source: FlyBase phenotype annotations (phenotypic class, or the anatomical structure affected)

Club-shaped, anteriorly located ventral sclerite of the wing hinge.

Genes whose perturbation gives this phenotype (2):
- dsh (dishevelled): dsh<75> (somatic clone)
- wg (wingless): wg<P>; wg<Act5C.PS> (ectopic) PMID:15707896

Identifier: FBbt:00004743
Parent terms: is a wing sclerite
